cuprous ion binding (GO:1903136)
Homo sapiens, miEAA, GO Annotations indirect mature

microRNAs (167):
hsa-let-7b-5p, hsa-miR-103a-3p, hsa-miR-106a-5p, hsa-miR-106b-5p, hsa-miR-107, hsa-miR-1207-3p, hsa-miR-122-5p, hsa-miR-1257, hsa-miR-125b-1-3p, hsa-miR-1260a, hsa-miR-1260b, hsa-miR-1277-5p, hsa-miR-1284, hsa-miR-1296-3p, hsa-miR-130a-3p, hsa-miR-130b-3p, hsa-miR-135b-3p, hsa-miR-137-3p, hsa-miR-148a-3p, hsa-miR-148b-3p, hsa-miR-153-3p, hsa-miR-15a-5p, hsa-miR-15b-5p, hsa-miR-16-5p, hsa-miR-17-5p,
hsa-miR-183-3p, hsa-miR-186-5p, hsa-miR-188-3p, hsa-miR-1909-3p, hsa-miR-190a-3p, hsa-miR-192-5p, hsa-miR-193b-3p, hsa-miR-195-5p, hsa-miR-203a-3p, hsa-miR-20a-5p, hsa-miR-20b-5p, hsa-miR-215-5p, hsa-miR-221-5p, hsa-miR-222-3p, hsa-miR-222-5p, hsa-miR-223-5p, hsa-miR-25-3p, hsa-miR-26b-5p, hsa-miR-27a-3p, hsa-miR-27b-3p, hsa-miR-297, hsa-miR-301a-3p, hsa-miR-301b-3p, hsa-miR-302a-5p, hsa-miR-3065-5p,
hsa-miR-30a-3p, hsa-miR-30a-5p, hsa-miR-30d-3p, hsa-miR-30e-3p, hsa-miR-3144-3p, hsa-miR-3156-3p, hsa-miR-32-5p, hsa-miR-320a-3p, hsa-miR-335-3p, hsa-miR-335-5p, hsa-miR-34b-3p, hsa-miR-34c-5p, hsa-miR-3529-3p, hsa-miR-3614-5p, hsa-miR-363-3p, hsa-miR-3666, hsa-miR-367-3p, hsa-miR-3674, hsa-miR-3680-5p, hsa-miR-376c-3p, hsa-miR-382-5p, hsa-miR-3924, hsa-miR-3929, hsa-miR-409-3p, hsa-miR-424-5p,
hsa-miR-4251, hsa-miR-4295, hsa-miR-4427, hsa-miR-4437, hsa-miR-4438, hsa-miR-4476, hsa-miR-4477a, hsa-miR-4478, hsa-miR-4501, hsa-miR-4517, hsa-miR-4533, hsa-miR-454-3p, hsa-miR-4635, hsa-miR-4674, hsa-miR-4680-3p, hsa-miR-4719, hsa-miR-4722-5p, hsa-miR-4764-3p, hsa-miR-4773, hsa-miR-4789-3p, hsa-miR-4798-3p, hsa-miR-490-3p, hsa-miR-493-5p, hsa-miR-495-3p, hsa-miR-497-5p,
hsa-miR-5011-5p, hsa-miR-506-5p, hsa-miR-511-3p, hsa-miR-513a-5p, hsa-miR-5187-3p, hsa-miR-519a-3p, hsa-miR-519b-3p, hsa-miR-519c-3p, hsa-miR-519d-3p, hsa-miR-520g-3p, hsa-miR-520h, hsa-miR-526b-3p, hsa-miR-539-5p, hsa-miR-548ac, hsa-miR-548ae-3p, hsa-miR-548ah-3p, hsa-miR-548aj-3p, hsa-miR-548aj-5p, hsa-miR-548am-3p, hsa-miR-548aq-3p, hsa-miR-548bb-3p, hsa-miR-548d-3p, hsa-miR-548f-5p, hsa-miR-548g-5p, hsa-miR-548h-3p,
hsa-miR-548j-3p, hsa-miR-548x-3p, hsa-miR-548x-5p, hsa-miR-548z, hsa-miR-5579-5p, hsa-miR-5580-3p, hsa-miR-5583-3p, hsa-miR-567, hsa-miR-5680, hsa-miR-5688, hsa-miR-570-3p, hsa-miR-6132, hsa-miR-615-3p, hsa-miR-615-5p, hsa-miR-622, hsa-miR-6500-3p, hsa-miR-6511b-5p, hsa-miR-6722-3p, hsa-miR-6742-5p, hsa-miR-6750-3p, hsa-miR-6755-3p, hsa-miR-6782-3p, hsa-miR-6801-5p, hsa-miR-6806-5p, hsa-miR-6811-5p,
hsa-miR-6836-5p, hsa-miR-6838-5p, hsa-miR-6867-5p, hsa-miR-6868-5p, hsa-miR-6876-5p, hsa-miR-7-1-3p, hsa-miR-7-2-3p, hsa-miR-7-5p, hsa-miR-7704, hsa-miR-8073, hsa-miR-875-5p, hsa-miR-892c-5p, hsa-miR-9-5p, hsa-miR-92a-3p, hsa-miR-92b-3p, hsa-miR-93-5p, hsa-miR-9500
